Organism: Homo sapiens
Source: Harmonizome dataset DepMap CRISPR Gene Dependency
Set type: cell line
Association: gene-cell line associations by sensitivity of cell line to gene knockdown
Measurement: relative cell proliferation

Genes (262):
THADA, LYZ, PASD1, SLC35E3, CPM, RAB20, FBXL5, COX7A2L, CTDSP2, SOX11, KCTD12, HAND2, ING1, HIC2, AVIL, ZCCHC4, SOX12, KCNMB4, ALKBH1, TEX29, TCHP, MYO16, COL4A1, HDAC8, MYCN,
SPACA7, GRTP1, NALF1, GPRIN1, SAP25, C5orf24, TSPAN31, GLUL, NAXD, MEX3C, CFAP251, UNC119B, INSM2, ZMYM4, XCL1, LCE3D, MTIF3, CCDC78, NFAM1, FGF14, ASPRV1, MYT1, STMN1, CYP27B1, EEF1AKMT3,
SPESP1, COX16, KBTBD2, PNPLA5, FREY1, GATA2, WSB2, FAM181B, VDAC2, ABHD17C, FSBP, RCOR2, KCNG2, TRIM4, KRTAP5-2, MBOAT7, IGF2BP1, ASCL1, FAT2, NSUN3, MRI1, PHOX2B, MYH1, ARIH2, PIM3,
HDAC6, ANKRD10, ZFPM1, KLK14, COL15A1, RB1, LIG4, AGAP2, GFUS, LY9, SNX27, KLK2, CSRP1, MRPL1, SIGLECL1, ADNP, PNMA1, UBR3, KIF15, TBX3, ACOD1, PATZ1, SLC16A1, NCOR2, KRTAP9-9,
FRAT1, GSE1, CDH18, MARCHF9, MTCL2, RASA4, POTEF, ZIC5, ERI3, ZNF202, MEIS3, TMEM178B, GOPC, F7, FOXN4, PSG1, ZNF764, PSMD9, CEP350, EBF3, MED25, CPAP, PIGQ, FURIN, PHF21A,
CIDEA, RHOB, CSPG4, IGIP, ADM5, EGR2, SERTAD2, CYB5R1, KCNQ1, AJUBA, XCL2, DCAF15, GADD45GIP1, OR2J2, ATP2C1, CIMAP1B, KRTAP9-8, ZNF70, KRABD5, HOMEZ, ESYT2, ZNF479, ASH2L, DNAJA4, CYSTM1,
ASCL4, KRTAP12-1, MRPS33, ZNF699, POGZ, TMEM234, DNAAF5, OR52N2, PREPL, TRIM29, MARCHF1, SERPINB6, MIB1, MSS51, C14orf119, NME3, ATP11A, TRMT44, CBLN3, PALM, SLC1A5, ZMYND8, IRS2, IGF2, IGF1R,
FAM177A1, TADA1, KCNJ10, C2orf42, CFL2, SRM, EIF3K, MTNR1B, KRTAP4-5, PDCD4, FAM204A, POTEM, TEKT3, NDUFA9, ANO7, MTFMT, BCL2L2, ZNF556, UCHL3, C1QL1, NDUFA1, TIRAP, TMEM119, CHRNB2, RPGRIP1,
A3GALT2, F10, KRTAP4-4, POTEH, RILPL1, GATM, NKX1-2, COA6, BCL9, PPIH, TADA2B, TRIM16, RASAL1, CATIP, PROZ, RPH3A, ATP23, THTPA, MOAP1, TRIM40, PARP12, ASF1A, LIN28A, TMEM255B, LIN54,
RNFT1, MTO1, UQCC1, CDCA3, PDE11A, LILRA4, FHOD1, ZNF69, CPNE4, SIRT3, ALDH3A2, RPIA, FAM221B, PSG8, OR56A1, ZBTB2, ATP5MGL, UCN2, C1QTNF5, SAMD4A, C6orf136, CENPP, OR5H6, INHBB, WDFY4,
KCNJ9, RBL1, EDA, NDUFA3, CNOT2, TAFA5, SYNCRIP, ZFR2, LMO1, LINGO1, CLEC4G, TAF5L

Gene list: TN2
Neuroblastoma cell line (Cancer Dependency Map)
Link: https://depmap.org/portal/cell_line/ACH-002080
